# HCG18

Organism: Homo sapiens
Source: miEAA, NPInter precursor

microRNAs (21):
hsa-mir-107, hsa-mir-181d, hsa-mir-181c, hsa-mir-448, hsa-mir-194-2, hsa-mir-32, hsa-mir-6766, hsa-mir-421, hsa-mir-122, hsa-mir-148b, hsa-mir-191, hsa-mir-24-1, hsa-mir-216b, hsa-mir-148a, hsa-mir-150, hsa-mir-196a-2, hsa-mir-6807, hsa-mir-98, hsa-mir-411, hsa-mir-6838, hsa-mir-29c
